Organism: Homo sapiens
Source: Harmonizome dataset GO Molecular Function Annotations 2023
Set type: molecular function
Association: gene-molecular function associations from curated gene annotations
Measurement: association by literature curation

Genes (23):
ATXN1, DAZAP1, DIS3L2, FMR1, HNRNPC, HNRNPH1, IFIT5, KHDRBS1, MCRS1, PABPC1, PABPC1L, PABPC1L2A, PABPC3, PABPC4, PABPC4L, PABPC5, PATL1, PNPT1, RBM11, RBMS1, RBMS2, RBMS3, SSB

Gene list: poly(U) RNA binding
Interacting selectively and non-covalently with a sequence of uracil residues in an RNA molecule. (Gene Ontology, GO_0008266)
Link: http://amigo.geneontology.org/amigo/term/GO:0008266
